GO0060442 branching involved in prostate gland morphogenesis
Mus musculus, miEAA, miRWalk GO mature

microRNAs (10):
- mmu-miR-106b-5p
- mmu-miR-149-5p
- mmu-miR-17-5p
- mmu-miR-19b-3p
- mmu-miR-20a-5p
- mmu-miR-26a-5p
- mmu-miR-30e-5p
- mmu-miR-324-3p
- mmu-miR-425-5p
- mmu-miR-758-3p
